Gene set: Schistosomiasis
Species: Homo sapiens
Database: Harmonizome dataset DISEASES Text-mining Gene-Disease Association Evidence Scores 2025
Description: A parasitic helminthiasis infectious disease that involves infection of the intestine, urinary tract, skin, liver and spleen caused by multiple species of the trematode fluke of the genus Schistosoma. The symptoms include fever, chills, nausea, abdominal pain, diarrhea, malaise, myalgia, liver and spleen enlargement, rash and hematuria. (Human Disease Ontology, DOID_1395)
Set type: disease
Association: gene-disease associations from automated text-mining of biomedical literature
Measurement: association by text-mining

Genes (555):
FAM53B, IL4, IL13, TXNRD3, IFNG, IL10, IL5, CD4, TGFB1, THBS2, TNF, IL2, IL17A, IL6, IL4R, ALB, CD8A, IL1B, BMPR2, SNAI1, CTSB, ARG1, FOXP3, GPT, TSPAN2,
STAT6, IL13RA2, IL33, PSAPL1, TLR2, TLR4, IL1A, GOT2, IL13RA1, TPI1, IL9, RNASE3, CCR5, LMLN, TXN, PXDN, PXDNL, GAPDH, CCL2, CTSL, CD86, HSPG2, CSF2, F2, ITGAX,
CCL3, HDAC8, HPGDS, TIMP1, MAGEH1, IL22, ITGAM, FCN2, CCL5, HSPA4, CCL11, CD40, CTSS, MYD88, CD80, STAT3, PSAP, FN1, MRC1, TSLP, TP53, LGMN, PTPRC, SMAD7, EPX,
IL18, TLR9, CXCL8, FCGR3A, FCGR3B, CD209, GATA3, TLR3, CXCL10, ARG2, CCL4, KCNK3, SMAD2, CCN2, PRDX2, SLCO6A1, CD1D, RNASE2, MMP9, CD19, IL3, SMAD3, ERVW-1, IFNA1, RETNLB,
TBX21, CRP, GLRX, ACVRL1, CCR2, STAT1, PPIG, CTLA4, AFP, PPARG, ERVFRD-1, GSR, IL10RA, ERV3-1, APOL1, EDN1, TGFBR1, C3, HAMP, CD40LG, NOS2, COL1A1, TBL1X, CCL24, CD69,
BCL2, ENPP5, AKT1, CLEC7A, COLEC11, CD28, INS, ATAD1, ICOS, INKA2, IL7, CHIA, GPX8, ACTB, GPX3, CXCL9, HDAC9, CXCR5, ICAM1, GPX7, GPX5, GPX6, PDE5A, GPT2, PTGIR,
GPX2, MIF, ATP13A3, JUN, NANOS1, TLR7, IFNGR1, CXCR4, CLEC6A, CXCL1, ACE, LILRB2, SELL, CASP3, TFRC, CD274, PIK3CA, LAP3, LGALS3, PDCD1LG2, CD68, ITGAE, MYH14, SMAD4, MTOR,
CCL17, HSP90AA1, TAC1, PIK3CG, CDC42SE1, MBL2, SMAD9, PIK3CD, NFKB1, CHIT1, PIK3CB, NELFCD, ANXA8, IL15, EIF2AK4, MMP2, PTGS2, CBS, ORM2, CYP3A4, CXCR3, IL23A, HPRT1, FASLG, CAV1,
ENG, CD44, IFNB1, TMEM37, CASP1, SRC, GDF2, CALR, CTNNB1, GSTM1, THBS3, HSP90AB1, CTSD, NLRP3, TNFRSF18, CD27, EDNRB, ENTPD1, CX3CR1, PGK2, IL17RA, PRF1, PLG, F3, ORM1,
AOC3, TLR1, TACR1, YME1L1, IL7R, CCL22, GZMB, CD59, CCR3, CTRB2, PSMD4, FCGR2B, EGF, RETN, ICOSLG, CTRB1, LOC102723996, NANOS2, SPP1, NPPB, HMGB1, MMP12, HIF1A, SMC1A, AGT,
SMPD2, SST, MAPK3, KNG1, ACHE, POU5F2, SYK, CSF1, CD276, HDAC1, CYB5B, PIWIL4, CHI3L1, IRF4, CALML5, TGFBR2, H6PD, CMBL, FCGR2A, G6PD, CALML6, CALML4, VCAM1, CALM3, CALML3,
TNFRSF1A, SCARB1, IL1R1, H2BC21, CTSF, CYP1A2, PIWIL1, THBS1, BACE1, IFNA2, EDNRA, MYC, TBX4, EID2, CD36, IL17F, LBP, CTSZ, SERPINA1, SLC7A1, CYB5A, IL22RA2, PTPN9, CD63, VIP,
IFNA17, SCARB2, A2M, KCNA5, ZFYVE1, KIT, LOX, OAT, COL3A1, EGFR, TIMP2, CD34, PRDX1, ICAM3, PNP, LTA, ITIH4, CD38, RAG1, PCNA, FGFR3, ALDH7A1, CD5, CD163, VWF,
DICER1, CP, FUT4, MPO, FCER1G, ELN, IDO1, SIRT2, CDH1, TLR6, BAX, TRNT1, TNFSF4, CXCL11, SELE, UPP2, NAT2, IL25, CDKN2A, ABCB4, ENTPD8, FCER2, HSPD1, SLC5A8, CYCS,
DNAH8, IGF1, CCRL2, JAK2, CASP8, PTEN, BCL6, SERPINH1, CCR6, RNASET2, NUTF2, MRGPRE, IFNA13, ELANE, IFNA8, KLRK1, DROSHA, IFNA5, RHOA, TPT1, HMOX1, RORC, KRT20, IFNA4, SELP,
CAMP, IFNA14, IFNA7, IFNA16, CXorf66, SOCS3, IFNA10, HGF, IFNA21, HP, IFNA6, MMP1, CD3E, NOS3, CLMP, ANXA5, CXCL13, IRAK1, CXCL12, PDCD1, CES2, FGF7, CYP2C9, TLR5, SOCS1,
CYP2C19, TSPAN1, HLA-DRB1, MMP13, TRAF6, TLR8, CXCR2, HDAC6, CSF3, FGF22, CCR7, MB, HMGA2, FGF16, FGF6, ACE2, FGF9, TCF15, FGF20, KLRG1, FGF10, FGF3, FGF17, TXNDC9, ATP4A,
IRF1, FGF5, FGF18, PIK3C3, CCR1, HLA-DPA1, CXCL2, ATP12A, CLEC4E, CYP2B6, FGF4, IL27RA, SDC1, PTGDR2, H3-5, COL1A2, CYBB, H3-4, NCAM1, APOE, FGF8, UPP1, REN, HLA-DQB1, DHODH,
H3C13, TGFB2, PGK1, ESR1, NOD2, KRAS, CES1, H3C12, BCL2L1, H3-3B, CEACAM5, AIM2, SMN1, CXCR6, PPBP, FGF2, CX3CL1, ENTPD3, REL, HAVCR2, NFE2L2, IFNL3, LTF, KRT7, PLK1,
SOX17, SIRT1, TIMD4, IL4I1, CYP2E1, CYP2D6, MMP3, GSDMD, DNAJB1, JAK1, MAP3K7, FLNB, CD83, RASSF1, IL17RB, NFKBIA, EPO, MRGPRF, CASP9, FCGR1A, DNMT1, PFN4, IRF3, IL2RA, IL27,
H4C7, PFN3, IL19, SERPINE1, BST2, RIOK2, PGLYRP1, TGFA, CCR9, CA1, H2AC20, H2AC18, PRKACA, PECAM1, TERT, H4C6, HLA-DPB1, PCSK2, IL21R, KLK3, PTCH2, PDGFRB, TNFSF13B, ERBB2, PRKACB,
TCHH, PRKACG, KRT5, CD9, CCL20, IL23R, CD81, LDLR, STAT5A, TTR, PTGIS, CYP51A1, KRT76, PKM, CCND1, IL12RB1, SERPINF2, HSPB3, IL22RA1, ALDH18A1, IL17B, FAS, TGFB3, DHFR2, ECE1,
XIAP, IL12RB2, NUMA1, CA14, FLNC
